# SKO1 (Sko1p)

Organism: Saccharomyces cerevisiae
Source: UniBind robust binding sites
Method: ChIP-seq peaks with a well-placed motif match, within 500 bases of a transcription start site

Genes with a site, most supported first (76):
- CSH1 (mannosylinositol phosphorylceramide synthase catalytic subunit CSH1)
- PRP5 (DEAD-box RNA helicase PRP5)
- SRO9 (Sro9p)
- VMA9 (H(+)-transporting V0 sector ATPase subunit e)
- YCL007C
- STP22 (ubiquitin-binding ESCRT-I subunit protein STP22)
- SNR43 (ncRNA)
- GPD1 (glycerol-3-phosphate dehydrogenase (NAD(+)) GPD1)
- YDR042C (uncharacterized protein)
- SNR47 (ncRNA)
- HPT1 (hypoxanthine phosphoribosyltransferase)
- APT2 (adenine phosphoribosyltransferase APT2)
- YDR442W
- TRS31 (TRAPP subunit TRS31)
- SNR13 (ncRNA)
- YDR535C
- RPR1 (ncRNA)
- YEL020C-B
- YEL008C-A
- PTP3 (tyrosine protein phosphatase PTP3)
- YER097W
- UBP9 (putative ubiquitin-specific protease UBP9)
- YNCE0018W (tRNA-Glu)
- YER188C-A (uncharacterized protein)
- RPL7A (60S ribosomal protein uL30 RPL7A)
- SNR39B (ncRNA)
- YGR050C (uncharacterized protein)
- YGR051C
- YGR107W
- THI4 (thiamine thiazole synthase)
- YAP1802 (Yap1802p)
- MPC3 (mitochondrial pyruvate carrier)
- MGA1 (Mga1p)
- YHL041W (uncharacterized protein)
- WSC4 (Wsc4p)
- OCA5 (Oca5p)
- YHR032C-A
- YHR032W-A
- YHR033W (putative glutamate 5-kinase)
- FSH1 (putative serine hydrolase)
- ARO9 (aromatic-amino-acid:2-oxoglutarate transaminase)
- YJL107C (uncharacterized protein)
- YJR146W (uncharacterized protein)
- PIR1 (beta-1,3-glucan linked protein)
- CWP1 (Cwp1p)
- TMA19 (Tma19p)
- NFG1 (Nfg1p)
- RNH203 (Rnh203p)
- YNCL0009C (tRNA-Gln)
- UPS1 (Ups1p)
- NMA1 (nicotinamide-nucleotide adenylyltransferase NMA1)
- YNCL0039W (tRNA-Ser)
- ATR1 (borate transporter)
- YML116W-A
- YMR013W-A
- BUD22 (Bud22p)
- SNR72 (ncRNA)
- snR73
- SNR74 (ncRNA)
- RPL20A (60S ribosomal protein eL20 RPL20A)
- IMA2 (oligo-1,6-glucosidase IMA2)
- RPS15 (40S ribosomal protein uS19 RPS15)
- RRP6 (exosome nuclease subunit RRP6)
- YOR032W-A (uncharacterized protein)
- SNR9 (ncRNA)
- YOR302W (uncharacterized protein)
- DGK1 (diacylglycerol kinase)
- RPL20B (60S ribosomal protein eL20 RPL20B)
- YOR318C
- COA2 (Coa2p)
- GUP2 (putative O-acyltransferase)
- ISU1 (iron-binding protein ISU1)
- YPL062W (uncharacterized protein)
- LCL1 (Lcl1p)
- YPL025C
- YPR064W (uncharacterized protein)
